# TG(18:2(9Z,12Z)/20:3n6/20:5(5Z,8Z,11Z,14Z,17Z))

Organism: Homo sapiens
Source: Harmonizome dataset HMDB Metabolites of Enzymes
Set type: metabolite
Association: protein-metabolite associations by manual literature curation
Measurement: association by literature curation

Genes (34):
APOA1, APOA4, APOA5, APOB, APOC3, APOE, CD36, CEL, CES1, CETP, CPT1A, CPT1B, CPT2, DGAT1, DGAT2, LIPA, LIPC, LIPE, LIPF, LIPG, LPL, MGLL, MOGAT1, MOGAT2, MOGAT3,
MTTP, P4HB, PLB1, PNLIP, PNLIPRP1, PNLIPRP2, PNPLA3, PNPLA4, SLC27A1

Link: http://www.hmdb.ca/metabolites/HMDB52677
